Organism: Homo sapiens
Source: ChEA3 tissue library, pancreas
Content: genes co-expressed with the factor in samples of this tissue

Co-expressed genes (300):
TPM4P1, HNRNPA3P11, SERAC1, ARIH1, SPATA6, ZBTB20, SYT14, OFD1P17, TMPRSS11B, ZNF652, ZNF93, SYCP1, RP11-792A8.3, DCUN1D3, IL5RA, RAD51AP1P1, ZNF876P, DPPA4, CFAP53, TTC39C, GPLD1, ALG14, KLLN, INTS6, PCNX2,
RP11-503N18.5, CNR2, OTUD4P1, CTD-2538A21.1, SCRG1, ZNF254, TOX4, CD47, AC017078.1, GDPGP1, PGBD4, SLC26A4, ATP8A2P2, CNDP1, HS3ST3B1, PRKN, EIF2S2P5, RHD, MS4A10, ZNF66, PPIAL4G, FAM76A, KLHL34, AICDA, ENO4,
CD3G, PPIL6, RP11-451G4.2, CCNDBP1, GPATCH2, KB-1980E6.2, CSF2RA, RPS2P45, CRB1, AC008686.1, BCDIN3D, CDKL1, ZNF688, AKAP17BP, EYA1, OR7E21P, EFR3B, CELF4, RP11-548N1.1, NIFKP4, RP13-383K5.4, SYCP3, ERCC4, KIAA0825, MARVELD2,
RP5-994D16.11, GPR85, SULT1A1, GCM1, HTATSF1P1, MARK2P8, MYO3B, PPARA, RP11-474L11.5, RP1-34L19.1, AC091493.1, ANKUB1, ANKRD45, EMX2, CTD-2062F14.2, RP11-531F16.3, RP11-350G24.2, MTND2P40, MIR9-1HG, RP11-703I16.3, NDUFB4P2, SLC25A48, OR7E148P, KRTAP5-4, RP11-43P5.1,
FAM110D, SDHCP4, MSX1, ZNF284, AC010733.5, ZNF736P11Y, RP11-638L3.4, MTHFD2P1, AC025263.3, MTATP8P2, RP11-159K7.1, RP11-329N22.2, PRAMEF17, CTD-2299E8.1, ABC7-42418200C9.1, OR7E55P, RP11-480O10.2, RPGRIP1, RP11-354K4.1, SCUBE1, OR8B5P, RP3-455H14.1, OR2H2, RP11-93O17.2, GBP1P1,
SEC63P2, HMGN1P14, RPS3AP46, RP5-928E24.4, CDY7P, GNAQP1, LARP1BP1, BRD7P1, VN1R8P, LMO3, RPL22P18, PPP1R12BP1, PPM1N, RP11-532L16.1, RP5-964H19.2, UBE2HP1, RP11-382J24.2, SDAD1P2, CDC42SE1, RP11-266E8.2, CTAGE12P, RPL7AP69, SLC35G3, RPS6P21, CELF5,
RP11-66N5.2, TMEM239, DNAJB5P1, FGF8, RP6-159A1.2, MYOG, RP11-420K14.1, RPL23AP19, CIBAR1P1, RP11-472B18.1, CYCSP35, RP11-307L3.2, RP11-104C4.6, CTD-3233P19.8, HMGB3P5, RP11-1217F2.22, AK6P2, UBTFL9, RP11-534I8.1, PSMC1P3, TBR1, AC004386.4, FARSBP1, ZNF72BP, CACNG2,
RP3-341D10.1, AC090453.1, RPS5P7, RP11-113I24.1, VEZF1P1, OR7E35P, RP11-473P24.2, RP11-883G10.1, GRM3, CT55, PDGFA, RP11-628J14.1, RNASEH2B, UBE2NL, MTND1P14, MTND5P21, MTND4P13, DASS-23B5.1, ERHP1, LYPD4, RP11-114M5.1, UBTFL11, TSPY5P, CMB9-14B22.1, LILRA5,
TPT1P12, RP11-383G6.4, LLNLF-187D8.1, ZNF92P2, ADRB1, RPL6P21, PPP1R2B, MS4A2, ZNF723, CCNL2P1, MYADML, ERBB4, TNIP3, SHLD2P2, IMPDH1P6, RP11-494M8.1, FUCA1P1, TEX56P, SLC13A1, WIF1, SHCBP1L, KIAA1210, SCYL3, TDRD6, SPMIP2,
RP11-347H15.2, IFNL3P1, RP4-673D20.6, GAN, RPS20P35, USP44, FFAR2, YWHAQP7, RP11-364M6.1, TPT1P11, RAB12, AC073055.2, LRRC37A, RP11-631M6.3, MKRN5P, TUBB4BP7, AC004938.5, RHOXF2B, GTF2IRD2P1, AC083899.1, PSG2, RP4-775C13.1, DDX6P2, RP11-21G15.1, FGF18,
RP11-309P22.1, NPM1P14, IBA57, OPRK1, TCP11L1, RPL7AP64, RP1-296G17.3, ZDHHC15, AC073264.10, KXD1, ERVFRD-1, GSTA9P, RP11-342F17.2, SENP2, LGI1, RP11-362F19.2, RP1-292B18.1, RPL7P36, NPM1P11, ZNF285, SRGAP2B, RPS3AP5, NAP1L1P2, ABHD18, DR1,
YWHAZP3, RP11-608O8.2, ZNF492, BROX, HNRNPA1P47, MKRN9P, ZNF849P, CSRP3, AC019097.7, ZNF268, AC074141.3, ZNF733P, RP11-349N19.2, HMGB3P14, SALL3, SFI1, RP11-163G10.2, BTBD7P1, RP4-791C19.1, ZNF519P3, USF1, SLC60A2P1, SERBP1P1, HNRNPA1P28, RP11-188C12.2

Transcription factor: ARID5B (AT-rich interaction domain 5B)
